# NAD-dependent histone deacetylase activity

Organism: Mus musculus
Source: miEAA, miRPathDB GO Molecular function mature

microRNAs (1):
- mmu-miR-2861
